# leucine transport (GO:0015820)

Organism: Danio rerio
Source: FishEnrichr library GO Biological Process GeneRIF Predicted zscore
Set type: genes predicted for the term from their co-expression with genes already linked to it

Genes (72):
il1b, mid1ip1l, tlr1, ctsba, prnpa, hs3st3l, nlk2, hdac9b, myo7aa, gja10b, tnfrsf1a, ndrg1b, tnfa, opn1lw1, micall2a, irag2, hspa5, lyn, tet1, marchf8, ca15b, micall2b, ddit3, pitpnaa, jmjd6,
pdha1b, p2rx4a, stra6, crb1, ahctf1, rhol, mafba, hmox1a, cxcl11.1, mpeg1.1, ly86, slc25a25a, gatd3l, vps39, buc, ctsk, slc16a3b, abrab, ninl, unc119a1, tspan36, csf3a, pde6c, havcr1, trpv1,
bmp15, guca1ab.1, grna, rbp3, opn4.1, rho, brca2, enpp1, urb2, etv5a, vax2, sass6, sox19b, elovl4b, tnfb, caprin2, spi1b, lrp2a, mtf1, egfra, clcn2b, mylipa
